Organism: Mus musculus
Source: MSigDB 2026.2.Mm, Mammalian Phenotype Ontology

Members (48):
Bcl3 Bcl6 Bhlhe40 Btk Ccr7 Cd37 Cd4 Cd40 Cd40lg Cdkn2b Cebpb Chst4 Ctsl Cxcl13 Cxcr4 Foxn1 Foxp3 Fut7 Hr Ikzf1 Irf4 Klhl6 Lat Lgals9 Lta
Nfatc2 Nfkb2 Nod2 Pbx1 Pi16 Pik3cd Pou2af1 Prkcd Prkdc Pten Rassf5 Rc3h1 Rras2 Slc35c1 Socs1 Tnf Tnfrsf13b Tnfrsf1a Tnfsf13b Traf2 Unc13d Wipf1 Zc3h12c

Gene list: MP_ABNORMAL_LYMPH_NODE_CORTEX_MORPHOLOGY
any structural anomaly in the outer area of the lymph node that has B and T cell domains
Exact source: MP:0002343
